HIF1A (hypoxia inducible factor 1 subunit alpha) (part 2 of 2)
Homo sapiens, TFLink, small-scale evidence

Targets, continued:
- KLK3 (kallikrein related peptidase 3): inferred by curator [TFactS_via_DoRothea, TRRUST]; PMID 17426252, 22761861, 29087512, 23884959
- KLKB1 (kallikrein B1): chromatin immunoprecipitation assay, inferred by curator [GTRD, TRRUST]; PMID 29087512, 27924024, 23884959
- LDHA (lactate dehydrogenase A): chromatin immunoprecipitation array, chromatin immunoprecipitation assay, inferred by curator [GTRD, HTRI, IntAct_via_DoRothEA, KEGG_via_DoRothEA, ORegAnno, PAZAR, ReMap, TFactS_via_DoRothea, TRED, TRRUST]; PMID 19828020, 29126285, 24234451, 8089148, 8955077, 27899662 and 8 more
- LEP (leptin): inferred by curator [ORegAnno, PAZAR, TRED, TRRUST]; PMID 26578589, 18559540, 19080496, 18971253, 17202159, 29087512
- LOX (lysyl oxidase): chromatin immunoprecipitation array, chromatin immunoprecipitation assay, inferred by curator [GTRD, HTRI, ORegAnno, PAZAR, ReMap, TRRUST]; PMID 19828020, 29126285, 26578589, 17685448, 18971253, 27924024 and 2 more
- MAP4K2 (mitogen-activated protein kinase kinase kinase kinase 2): chromatin immunoprecipitation assay, inferred by curator [GTRD, ReMap, TRED, TRRUST]; PMID 29126285, 27924024, 14612449, 17202159, 29087512
- MDK (midkine): chromatin immunoprecipitation assay, inferred by curator [GTRD, ReMap, TRED]; PMID 29126285, 27924024, 17202159
- MET (MET proto-oncogene, receptor tyrosine kinase): chromatin immunoprecipitation assay, inferred by curator [GTRD, HTRI, ReMap, TRRUST]; PMID 29126285, 27924024, 29087512, 22900683, 16099863
- MICA (MHC class I polypeptide-related sequence A): inferred by curator [TRRUST]; PMID 21092233, 29087512
- MIF (macrophage migration inhibitory factor): chromatin immunoprecipitation array, chromatin immunoprecipitation assay, inferred by curator [GTRD, HTRI, ORegAnno, PAZAR, TRRUST]; PMID 19828020, 26578589, 20727156, 18971253, 27924024, 29087512 and 1 more
- MMP2 (matrix metallopeptidase 2): chromatin immunoprecipitation assay, inferred by curator [GTRD, TRRUST]; PMID 17335808, 17332917, 27924024, 18570733, 29087512
- MUC1 (mucin 1, cell surface associated): chromatin immunoprecipitation assay, inferred by curator [GTRD, ReMap, TRRUST]; PMID 27924024, 29087512, 29126285, 19141292
- MUC3A (mucin 3A, cell surface associated): chromatin immunoprecipitation assay, inferred by curator [GTRD, ReMap, TRRUST]; PMID 29126285, 29087512, 16823775, 27924024
- NOS2 (nitric oxide synthase 2): inferred by curator [TRED]; PMID 17202159
- NR3C1 (nuclear receptor subfamily 3 group C member 1): chromatin immunoprecipitation assay, inferred by curator [GTRD, TRED, TRRUST]; PMID 17202159, 29087512, 27924024, 15699159
- NR4A1 (nuclear receptor subfamily 4 group A member 1): chromatin immunoprecipitation assay, inferred by curator [FANTOM4_via_DoRothEA, GTRD, ReMap, TFactS_via_DoRothea, TRED, TRRUST]; PMID 29126285, 20211142, 22761861, 14729605, 27924024, 17202159 and 1 more
- NT5E (5'-nucleotidase ecto): chromatin immunoprecipitation assay, inferred by curator [GTRD, TRED, TRRUST]; PMID 12370277, 17202159, 29087512, 27924024
- P4HTM (prolyl 4-hydroxylase, transmembrane): chromatin immunoprecipitation assay, inferred by curator [GTRD, ReMap, TRED]; PMID 29126285, 27924024, 17202159
- PFKFB1 (6-phosphofructo-2-kinase/fructose-2,6-biphosphatase 1): chromatin immunoprecipitation assay, inferred by curator [ReMap, TRED]; PMID 29126285, 17202159
- PFKFB2 (6-phosphofructo-2-kinase/fructose-2,6-biphosphatase 2): chromatin immunoprecipitation assay, inferred by curator [GTRD, ReMap, TRED]; PMID 29126285, 27924024, 17202159
- PFKFB3 (6-phosphofructo-2-kinase/fructose-2,6-biphosphatase 3): chromatin immunoprecipitation array, chromatin immunoprecipitation assay, inferred by curator [GTRD, HTRI, KEGG_via_DoRothEA, ORegAnno, PAZAR, ReMap, TRED, TRRUST]; PMID 19828020, 29126285, 16025159, 27899662, 26578589, 18971253 and 4 more
- PFKFB4 (6-phosphofructo-2-kinase/fructose-2,6-biphosphatase 4): chromatin immunoprecipitation array, chromatin immunoprecipitation assay, inferred by curator [GTRD, HTRI, ORegAnno, PAZAR, TRED, TRRUST]; PMID 19828020, 16311927, 26578589, 18971253, 27924024, 17202159 and 2 more
- PFKL (phosphofructokinase, liver type): chromatin immunoprecipitation assay, inferred by curator [GTRD, KEGG_via_DoRothEA, ReMap, TFactS_via_DoRothea, TRED]; PMID 29126285, 27899662, 8089148, 22761861, 27924024, 17202159
- PGK1 (phosphoglycerate kinase 1): chromatin immunoprecipitation array, chromatin immunoprecipitation assay, inferred by curator [GTRD, HTRI, KEGG_via_DoRothEA, ORegAnno, PAZAR, ReMap, TFactS_via_DoRothea, TRED, TRRUST]; PMID 19828020, 29126285, 27899662, 8089148, 26578589, 22761861 and 5 more
- PIK3CA (phosphatidylinositol-4,5-bisphosphate 3-kinase catalytic subunit alpha): chromatin immunoprecipitation assay, inferred by curator [GTRD, ReMap, TRRUST]; PMID 29087512, 29126285, 27924024, 23060442
- PKM (pyruvate kinase M1/2): chromatin immunoprecipitation array, chromatin immunoprecipitation assay, inferred by curator [GTRD, HTRI, IntAct_via_DoRothEA, KEGG_via_DoRothEA]; PMID 19828020, 24234451, 27899662, 27924024, 21620138, 22900683
- PLAU (plasminogen activator, urokinase): chromatin immunoprecipitation assay, inferred by curator [GTRD, ReMap, TRRUST]; PMID 29087512, 14567996, 29126285, 27924024
- PLIN2 (perilipin 2): chromatin immunoprecipitation array, chromatin immunoprecipitation assay, inferred by curator [GTRD, HTRI, ReMap, TRED]; PMID 19828020, 29126285, 27924024, 17202159, 22900683
- PLSCR4 (phospholipid scramblase 4): chromatin immunoprecipitation assay, inferred by curator [GTRD, ReMap, TRED]; PMID 29126285, 27924024, 17202159
- PPARA (peroxisome proliferator activated receptor alpha): chromatin immunoprecipitation assay, inferred by curator [GTRD, ReMap, TRRUST]; PMID 29087512, 14521756, 29126285, 27924024
- PPP1R3C (protein phosphatase 1 regulatory subunit 3C): chromatin immunoprecipitation array, chromatin immunoprecipitation assay, inferred by curator [GTRD, HTRI, ORegAnno, PAZAR, ReMap, TRRUST]; PMID 19828020, 29126285, 20888814, 26578589, 18971253, 27924024 and 2 more
- PPT1 (palmitoyl-protein thioesterase 1): chromatin immunoprecipitation assay, inferred by curator [GTRD, ReMap, TRED]; PMID 29126285, 27924024, 17202159
- PSEN2 (presenilin 2): chromatin immunoprecipitation assay, inferred by curator [GTRD, TRED]; PMID 27924024, 17202159
- PTGES (prostaglandin E synthase): chromatin immunoprecipitation assay, inferred by curator [GTRD, ReMap, TRRUST]; PMID 29087512, 29126285, 27924024, 18050215
- RECK (reversion inducing cysteine rich protein with kazal motifs): chromatin immunoprecipitation assay, inferred by curator [GTRD, TRRUST]; PMID 20442303, 29087512, 27924024
- RORA (RAR related orphan receptor A): chromatin immunoprecipitation assay, inferred by curator [GTRD, ReMap, TRED, TRRUST]; PMID 29126285, 14742449, 27924024, 17202159, 29087512
- SDHB (succinate dehydrogenase complex iron sulfur subunit B): chromatin immunoprecipitation assay, inferred by curator [GTRD, ReMap, TRRUST]; PMID 29087512, 29126285, 27924024, 17102089
- SERPINE1 (serpin family E member 1): chromatin immunoprecipitation array, chromatin immunoprecipitation assay, inferred by curator [GTRD, HTRI, KEGG_via_DoRothEA, ORegAnno, PAZAR, ReMap, TFactS_via_DoRothea, TRED, TRRUST]; PMID 14567996, 19828020, 29126285, 27899662, 26578589, 11877282 and 7 more
- SETD2 (SET domain containing 2, histone lysine methyltransferase): chromatin immunoprecipitation assay, inferred by curator [GTRD, ReMap, TRRUST]; PMID 29126285, 19091749, 18842833, 27924024, 29087512
- SLC29A1 (solute carrier family 29 member 1 (Augustine blood group)): chromatin immunoprecipitation assay, inferred by curator [GTRD, ReMap, TRRUST]; PMID 27924024, 29087512, 29126285, 19853583
- SLC2A1 (solute carrier family 2 member 1): chromatin immunoprecipitation array, chromatin immunoprecipitation assay, inferred by curator [GTRD, HTRI, KEGG_via_DoRothEA, ORegAnno, PAZAR, ReMap, TRED, TRRUST]; PMID 19828020, 29126285, 16025159, 27899662, 17486380, 26578589 and 8 more
- SLTM (SAFB like transcription modulator): chromatin immunoprecipitation assay, inferred by curator [GTRD, ReMap, TRRUST]; PMID 29087512, 29126285, 27924024, 16099863
- SOCS1 (suppressor of cytokine signaling 1): chromatin immunoprecipitation assay, inferred by curator [GTRD, ReMap, TRED, TRRUST]; PMID 29126285, 20003295, 27924024, 17202159, 29087512
- SPOP (speckle type BTB/POZ protein): chromatin immunoprecipitation assay, inferred by curator [GTRD, IntAct_via_DoRothEA, ReMap]; PMID 29126285, 24656772, 27924024, 24234451
- STAT3 (signal transducer and activator of transcription 3): chromatin immunoprecipitation assay, inferred by curator [GTRD, ReMap, TRRUST]; PMID 17597020, 29126285, 18644974, 19265129, 27924024, 23991099 and 1 more
- STC2 (stanniocalcin 2): chromatin immunoprecipitation array, chromatin immunoprecipitation assay, inferred by curator [GTRD, HTRI, IntAct_via_DoRothEA, ORegAnno, PAZAR, ReMap]; PMID 19828020, 29126285, 24234451, 26578589, 18971253, 27924024 and 2 more
- TAC4 (tachykinin precursor 4): chromatin immunoprecipitation assay, inferred by curator [ReMap, TRED]; PMID 29126285, 17202159
- TERT (telomerase reverse transcriptase): chromatin immunoprecipitation assay, inferred by curator [GTRD, ORegAnno, PAZAR, ReMap, TRED, TRRUST]; PMID 18754863, 29126285, 26578589, 15048086, 18971253, 27924024 and 2 more
- TF (transferrin): chromatin immunoprecipitation array, inferred by curator [HTRI, ORegAnno, PAZAR, TRED]; PMID 19828020, 26578589, 18971253, 17202159, 22900683
- TFF3 (trefoil factor 3): chromatin immunoprecipitation assay, inferred by curator [GTRD, ORegAnno, PAZAR, ReMap, TRED]; PMID 29126285, 26578589, 18971253, 27924024, 17202159
- TFRC (transferrin receptor): chromatin immunoprecipitation assay, inferred by curator [GTRD, KEGG_via_DoRothEA, ORegAnno, PAZAR, ReMap, TFactS_via_DoRothea, TRED, TRRUST]; PMID 10446187, 29126285, 27899662, 26578589, 10446188, 22761861 and 4 more
- TGFB3 (transforming growth factor beta 3): chromatin immunoprecipitation assay, inferred by curator [GTRD, KEGG_via_DoRothEA, ORegAnno, PAZAR, ReMap, TRED, TRRUST]; PMID 29126285, 27899662, 26578589, 18971253, 27924024, 17202159 and 3 more
- TIMP1 (TIMP metallopeptidase inhibitor 1): chromatin immunoprecipitation assay, inferred by curator [GTRD, KEGG_via_DoRothEA, ReMap, TFactS_via_DoRothea, TRED]; PMID 29126285, 10334664, 27899662, 22761861, 27924024, 17202159
- TIMP2 (TIMP metallopeptidase inhibitor 2): chromatin immunoprecipitation assay, inferred by curator [GTRD, ReMap, TRRUST]; PMID 29126285, 29087512, 17332917, 27924024
- TLR2 (toll like receptor 2): chromatin immunoprecipitation array, chromatin immunoprecipitation assay, inferred by curator [GTRD, HTRI, ReMap, TRRUST]; PMID 19828020, 29126285, 18159247, 27924024, 29087512, 22900683
- TLR6 (toll like receptor 6): chromatin immunoprecipitation assay, inferred by curator [GTRD, ReMap, TRRUST]; PMID 27924024, 29087512, 29126285, 18159247
- TP53 (tumor protein p53): chromatin immunoprecipitation assay, inferred by curator [GTRD, ReMap, TFactS_via_DoRothea, TRED]; PMID 29126285, 22761861, 12542982, 27924024, 17202159, 15629713
- TP53RK (TP53 regulating kinase): chromatin immunoprecipitation assay, inferred by curator [GTRD, IntAct_via_DoRothEA, ReMap]; PMID 29126285, 27924024, 24234451, 21620138
- TUBB3 (tubulin beta 3 class III): chromatin immunoprecipitation assay, inferred by curator [GTRD, TRRUST]; PMID 21176881, 29087512, 27924024
- TUFT1 (tuftelin 1): chromatin immunoprecipitation assay, inferred by curator [GTRD, ReMap, TRED]; PMID 29126285, 27924024, 17202159
- TWIST1 (twist family bHLH transcription factor 1): chromatin immunoprecipitation assay, inferred by curator [GTRD, TRRUST]; PMID 21931630, 27924024, 29087512, 23623921
- TWIST2 (twist family bHLH transcription factor 2): inferred by curator [TRRUST]; PMID 21931630, 29087512
- VEGFA (vascular endothelial growth factor A): chromatin immunoprecipitation array, chromatin immunoprecipitation assay, inferred by curator [GTRD, HTRI, IntAct_via_DoRothEA, KEGG_via_DoRothEA, ORegAnno, PAZAR, ReMap, TFactS_via_DoRothea, TRED, TRRUST]; PMID 15930297, 29126285, 21731766, 27899662, 16854277, 19420388 and 44 more
- VEGFB (vascular endothelial growth factor B): chromatin immunoprecipitation assay, inferred by curator [GTRD, KEGG_via_DoRothEA, ReMap, TRRUST]; PMID 29126285, 21731766, 27899662, 27924024, 29087512
- VEGFD (vascular endothelial growth factor D): inferred by curator [TRED]; PMID 17202159
- VHL (von Hippel-Lindau tumor suppressor): chromatin immunoprecipitation assay, inferred by curator [FANTOM4_via_DoRothEA, GTRD, TRED, TRRUST]; PMID 17140440, 12205091, 20211142, 27924024, 17202159, 15962286 and 1 more
- VIM (vimentin): chromatin immunoprecipitation assay, inferred by curator [GTRD, ReMap, TRRUST]; PMID 29087512, 22295844, 29126285, 27924024
- WASF3 (WASP family member 3): chromatin immunoprecipitation assay, inferred by curator [GTRD, ReMap, TRRUST]; PMID 29087512, 29126285, 27924024, 22581642
- XPC (XPC complex subunit, DNA damage recognition and repair factor): chromatin immunoprecipitation assay, inferred by curator [GTRD, ReMap, TRRUST]; PMID 19934262, 29087512, 29126285, 27924024
- ZNF217 (zinc finger protein 217): chromatin immunoprecipitation assay, inferred by curator [GTRD, ReMap, TRRUST]; PMID 29087512, 29126285, 27924024, 21483406
